Organism: Homo sapiens
Source: Probes & Drugs

Targets (12):
- MAPT (microtubule associated protein tau): biochemical pActivity 5.35
- RECQL (RecQ like helicase): biochemical pActivity 6.85
- GAA (alpha glucosidase): biochemical pActivity 4.5
- ALOX5 (arachidonate 5-lipoxygenase): biochemical pActivity 5.64
- RELA (RELA proto-oncogene, NF-kB subunit): biochemical pActivity 6.12
- KMT2A (lysine methyltransferase 2A): biochemical pActivity 5.0
- MEN1 (menin 1): biochemical pActivity 5.0
- SMN1 (survival of motor neuron 1, telomeric): biochemical pActivity 5.0
- NFKB2 (nuclear factor kappa B subunit 2): biochemical pActivity 6.12
- RORC (RAR related orphan receptor C): biochemical pActivity 6.85
- NFKB1 (nuclear factor kappa B subunit 1): biochemical pActivity 6.12
- RAB9A (RAB9A, member RAS oncogene family): biochemical pActivity 5.6

Compound: PD217971
